Organism: Drosophila melanogaster
Source: Alliance of Genome Resources disease annotations
Evidence codes: IEA electronic annotation

Associated genes (1):
- CG42542 (uncharacterized protein): implicated via orthology, IEA based on GDT1 (Sce), TMEM165 (Hsa)

Disease: congenital disorder of glycosylation type IIk
A congenital disorder of glycosylation type II that has material basis in an autosomal recessive mutation of the TMEM165 gene on chromosome 4q12.
Identifier: DOID:0070263
Synonyms: carbohydrate deficient glycoprotein syndrome type IIk; CDG2k; CDG IIk; CDGIIk; CDG syndrome type IIk; congenital disorder of glycosylation type 2K
Parent terms: is a congenital disorder of glycosylation type II; is a autosomal recessive disease
